alternative splicing variant WBPhenotype:0001807
Caenorhabditis elegans, WormEnrichr library Phenotypes WormBase 2018

Set type: genes associated with a phenotype

Genes (12):
asd-2, ced-9, daf-12, hrpf-1, mfap-1, prp-38, sfa-1, smn-1, uaf-1, uaf-2, unc-93, Y82E9BR.2
